Transcription factor: ZNF460 (zinc finger protein 460)
Species: Homo sapiens
Database: ChEA3 tissue library, pancreas
Content: genes co-expressed with the factor in samples of this tissue

Co-expressed genes (300):
ZNF451, TULP4, BIRC6, ZNF483, MGA, ARHGAP5, ZNF543, ZNF264, SMG1P1, KLHL11, HERC1, ULK4, ZNF407, PALS2, RIMBP3C, ELF2, RGPD8, ZNF555, SENP5, LIN7C, ALMS1, ZBTB37, ZDBF2, PDE4D, VPS13C,
RBM39, ZNF644, MIB1, ZNF418, MAP3K4, DNAH14, SMG1P3, UBE3A, SYNE1, HAPSTR1, CDC42EP3P1, IBTK, FAM169A, ZNF525, SDE2, RIMS2, ZNF124, PARGP1, ANKRD36BP2, ZNF557, KANSL1L, ADGRV1, DOP1A, ZNF548, SLC7A14,
ZNF484, ZBTB10, ZNF570, GPATCH2L, EML5, NUP210L, NBAS, EVI5, CEP97, DYRK1A, ZNF587B, ERCC6L2, RLIM, GXYLT1P3, ZZZ3, CLASP2, DMXL1, POMK, RP11-10L12.2, SETX, RO60, RP11-506H20.2, CEP85L, MPHOSPH9, ATM,
AGO3, MEGF11, NRSN1, PHF3, RP11-177N22.2, H4C5, PPEF2, DNAH6, LCOR, RICTOR, PCM1, ZNF329, XRN1, GDAP2, WNK3, PTBP2, TTN, TET2, CTD-2554C21.2, ZNF805, BRWD1, ZNF442, PUS7L, ZNF121, ZNF549,
RANBP2, RUFY3, H4C16, AC004945.1, TAS2R50, RASGEF1B, HLCS, ZBED6, RP11-497H16.5, HELZ, RAB33B, UGGT2, TOR1AIP2, RLF, R3HCC1L, ZNF655, RP11-288K12.1, RGPD5, USP45, RBSN, DSCAM, ZNF304, AKAP6, ZMYM2, SPATA31G1,
IRGQ, ATP6V0A2, RALGAPA1, ZNF134, RP11-17E4.1, BCLAF1, ZNF75BP, RP11-578F21.1, CSPG4P11, GXYLT1P4, AC005105.2, DIS3, VDAC1P13, ZNF776, USP34, TRPM7, YTHDC2, AP004290.1, RAB39A, TAS2R46, RALGAPA1P1, ZNF813, DNAH7, TAS2R30, MCPH1,
EXOC8, MDM4, NPM1P26, PABPC1P11, ZNF844, HSPA8P19, ZNF808, SAR1B, FREM3, WDR33, ZNF419, DPRXP1, RGS22, VCPIP1, CPLANE1, C20orf173, TIGD1, HYDIN2, RPP14, LNPEP, DNAL1, RGPD6, DCAF16, ZC3H14, AC010975.2,
TP53BP1, DMXL2, NEK10, ZSCAN25, NDUFS1, ZNF426, ZNF774, DENND4A, MYO9A, SENP6, ZNF529, INO80D, PLCG2, OPRM1, ZNF772, MTRNR2L1, RP11-20P5.2, H4C2, SACK1F, ASCC3, ZNF417, BMP2KL, LRP2BP, SNTG2, TTC21B,
ZNF586, SMG1P4, TAS2R13, ZBTB11, FLVCR1, PTK2, RP11-98J23.2, MCM9, SLC8A1, ZNF441, RP11-75A9.3, PPP6R3, ZNF35, GPR151, CXCR6, KCNJ13, ZNF28, PAFAH1B2, SCN8A, CEP192, RBM15, INVS, HYDIN, SP4, LRRC37B,
RP11-124L9.6, ZNF382, HOMER1, MSANTD4, TPMTP2, JMJD1C, ZNF765, ENPP1, RP11-20I6.1, MAN1A2, AC003989.4, GUSBP9, GOLGA8N, UNC80, PRR14L, ZNF516, USP37, CNKSR3, POLK, ZNF571, MATR3, RP11-1023L17.1, RPS16P5, HINT2P1, MAP4K3,
TPM3P9, RP11-453N18.1, METTL25, ZNF788P, VPS13A, SHPRH, PPIP5K2, PLA2G4C, MMP16, MYO16, ATR, CDKL4, HSPD1P11, RP11-1280N14.3, TOGARAM1, GOLGA3, MAGI2, ZNF639, RP11-22B10.3, WHAMMP3, XKR4, RP11-170L3.4, H2BC8, DENND4C, MRPS35P3,
TAS2R63P, LARP1B, MED13, DRC5, TNRC18P1, ZNF625, ZNF101P2, FAM135A, AVL9, OR1D2, ZNF717, TMPPE, MTPAP, ZNF510, RAF1P1, ZFP30, STXBP4, ZNF331, NHLRC2, DDHD1, RP3-477O4.5, NRXN1, IRAK1BP1, RP11-445J14.1, AC006499.6
